flavonoid transport from endoplasmic reticulum to plant-type vacuole
Arabidopsis thaliana, Gene Ontology annotations

The directed movement of flavonoid from endoplasmic reticulum to plant-type vacuole.

Identifier: GO:1903415
Parent terms: is a transport
Aspect: biological process
Evidence codes: IDA direct assay; IMP mutant phenotype

Genes annotated directly (2):
- AT3G28430 (CLEC16A-like protein): acts upstream of or within, IMP PMID:25116949
- TT12 (MATE efflux family protein): involved in, IDA PMID:17601828
